GO term: petal formation
Species: Arabidopsis thaliana
Database: Gene Ontology annotations
Description: The process that gives rise to the petal. This process pertains to the initial formation of a structure from unspecified parts.
Identifier: GO:0048451
Parent terms: is a floral organ formation; part of petal morphogenesis
Aspect: biological process
Evidence codes: IMP mutant phenotype

Genes annotated directly (2):
- PAPS1 (poly(A) polymerase 1): acts upstream of or within, IMP PMID:24372773
- ROXY1 (Thioredoxin superfamily protein): acts upstream of or within, IMP PMID:15728668
